Microcephaly
Homo sapiens, Enrichr library Jensen DISEASES

Set type: genes associated with a disease
Resource: http://diseases.jensenlab.org/

Genes (19):
- ANKLE2 (ankyrin repeat and LEM domain containing 2)
- ASPM (assembly factor for spindle microtubules)
- CDK5RAP2 (CDK5 regulatory subunit associated protein 2)
- CENPE (centromere protein E)
- CEP135 (centrosomal protein 135)
- CEP152 (centrosomal protein 152)
- CPAP (centrosome assembly and centriole elongation protein)
- KNL1 (kinetochore scaffold 1)
- MCPH1 (microcephalin 1)
- MFSD2A (MFSD2 lysolipid transporter A, lysophospholipid)
- PHC1 (polyhomeotic homolog 1)
- PNKP (polynucleotide kinase 3'-phosphatase)
- QARS
- SASS6 (SAS-6 centriolar assembly protein)
- STIL (STIL centriolar assembly protein)
- TCF4 (transcription factor 4)
- TUBGCP4 (tubulin gamma complex component 4)
- WDR62 (WD repeat domain 62)
- ZNF335 (zinc finger protein 335)
